# PD186927

Organism: Homo sapiens
Source: Probes & Drugs

Targets (4):
- CTSB (cathepsin B): biochemical pActivity 5.41
- CTSK (cathepsin K): biochemical pActivity 6.52
- CTSL (cathepsin L): biochemical pActivity 6.26
- CTSS (cathepsin S): biochemical pActivity 6.62
